post-translational protein acetylation (GO:0034421)
Homo sapiens, miEAA, GO Annotations indirect mature

microRNAs (84):
hsa-miR-1228-3p, hsa-miR-1247-3p, hsa-miR-1273h-5p, hsa-miR-128-3p, hsa-miR-1294, hsa-miR-143-5p, hsa-miR-149-3p, hsa-miR-192-5p, hsa-miR-193b-3p, hsa-miR-210-3p, hsa-miR-216a-5p, hsa-miR-216b-5p, hsa-miR-223-5p, hsa-miR-24-3p, hsa-miR-26b-5p, hsa-miR-3065-3p, hsa-miR-30b-3p, hsa-miR-30c-1-3p, hsa-miR-30c-2-3p, hsa-miR-3122, hsa-miR-3163, hsa-miR-3190-5p, hsa-miR-33b-3p, hsa-miR-342-3p, hsa-miR-3613-3p,
hsa-miR-3646, hsa-miR-3659, hsa-miR-3662, hsa-miR-3671, hsa-miR-3689a-3p, hsa-miR-3689b-3p, hsa-miR-3689c, hsa-miR-3689d, hsa-miR-371a-3p, hsa-miR-371b-3p, hsa-miR-377-5p, hsa-miR-383-3p, hsa-miR-3913-5p, hsa-miR-3926, hsa-miR-4284, hsa-miR-4433a-3p, hsa-miR-450a-1-3p, hsa-miR-455-3p, hsa-miR-4652-3p, hsa-miR-4658, hsa-miR-4662a-3p, hsa-miR-4728-5p, hsa-miR-4778-5p, hsa-miR-515-3p, hsa-miR-519e-3p,
hsa-miR-548p, hsa-miR-548s, hsa-miR-5579-3p, hsa-miR-5693, hsa-miR-570-3p, hsa-miR-574-5p, hsa-miR-607, hsa-miR-6086, hsa-miR-6134, hsa-miR-627-5p, hsa-miR-6499-3p, hsa-miR-6513-5p, hsa-miR-6516-5p, hsa-miR-6779-5p, hsa-miR-6780a-5p, hsa-miR-6785-5p, hsa-miR-6787-3p, hsa-miR-6788-5p, hsa-miR-6790-5p, hsa-miR-6799-5p, hsa-miR-6807-5p, hsa-miR-6849-3p, hsa-miR-6851-5p, hsa-miR-6867-5p, hsa-miR-6880-5p,
hsa-miR-6883-5p, hsa-miR-6894-5p, hsa-miR-7106-5p, hsa-miR-7847-3p, hsa-miR-7977, hsa-miR-8088, hsa-miR-887-5p, hsa-miR-924, hsa-miR-943
